Set: GOMF_CYTOSKELETAL_ADAPTOR_ACTIVITY
Species: Mus musculus
Database: MSigDB 2026.2.Mm, GO molecular function
Description: cytoskeletal adaptor activity
Exact source: GO:0008093

Members (27):
Jup Mark4 BC024139 Dctn2 Add1 Bicd1 Baiap2 Iffo1 Gas2l2 Epb41l3 Gas2l1 Add2 Actr1b Wipf1 Map1a Hip1r Actr1a Hip1 Cep57l1 Micall1 Sptbn4 Bicd2 Ank1 Ank3 Insc
Cep57 Palm
